Set: MRPL27
Species: Homo sapiens
Database: Enrichr library huMAP
Set type: proteins that physically interact with the named protein or belong to its complex
Resource: http://proteincomplexes.org/

Genes (28):
- MRPL10 (mitochondrial ribosomal protein L10)
- MRPL11 (mitochondrial ribosomal protein L11)
- MRPL13 (mitochondrial ribosomal protein L13)
- MRPL14 (mitochondrial ribosomal protein L14)
- MRPL19 (mitochondrial ribosomal protein L19)
- MRPL2 (mitochondrial ribosomal protein L2)
- MRPL21 (mitochondrial ribosomal protein L21)
- MRPL22 (mitochondrial ribosomal protein L22)
- MRPL24 (mitochondrial ribosomal protein L24)
- MRPL28 (mitochondrial ribosomal protein L28)
- MRPL3 (mitochondrial ribosomal protein L3)
- MRPL30 (mitochondrial ribosomal protein L30)
- MRPL32 (mitochondrial ribosomal protein L32)
- MRPL34 (mitochondrial ribosomal protein L34)
- MRPL35 (mitochondrial ribosomal protein L35)
- MRPL38 (mitochondrial ribosomal protein L38)
- MRPL4 (mitochondrial ribosomal protein L4)
- MRPL43 (mitochondrial ribosomal protein L43)
- MRPL47 (mitochondrial ribosomal protein L47)
- MRPL48 (mitochondrial ribosomal protein L48)
- MRPL50 (mitochondrial ribosomal protein L50)
- MRPL54 (mitochondrial ribosomal protein L54)
- MRPL55 (mitochondrial ribosomal protein L55)
- MRPL57 (mitochondrial ribosomal protein L57)
- MRPL58 (mitochondrial ribosomal protein L58)
- MRPL9 (mitochondrial ribosomal protein L9)
- MRPS18A (mitochondrial ribosomal protein S18A)
- MTERF3 (mitochondrial transcription termination factor 3)
